Relations of Homo sapiens KIAA1586 in curated interaction databases, through Pathway Commons

KIAA1586 interacts with AURKB (BioGRID) [PMID 31586073]; CLEC2D (IntAct/BioGRID) [PMID 28514442, 33961781]; CYB5B (BioGRID) [PMID 33961781]; DCAF15 (BioGRID) [PMID 31452512]; DGCR2 (BioGRID) [PMID 33961781]; EFNA4 (BioGRID) [PMID 33961781]; FBXO7 (BioGRID) [PMID 27503909]; KIF20A (BioGRID) [PMID 31586073]; KLRC2 (BioGRID) [PMID 33961781]; KLRD1 (BioGRID) [PMID 33961781]; NRBP1 (BioGRID) [PMID 33961781]; P2RX2 (IntAct/BioGRID) [PMID 28514442, 33961781]; PPIC (BioGRID) [PMID 33961781]; RAMP2 (BioGRID) [PMID 33961781]; SPACA1 (IntAct/BioGRID) [PMID 26186194, 28514442, 33961781]; TACSTD2 (BioGRID) [PMID 33961781].